Set: gria4
Organism: Homo sapiens
Source: Harmonizome dataset GeneRIF Biological Term Annotations
Set type: biological term
Association: gene-biological term associations from literature-supported statements describing functions of genes
Measurement: association by literature curation
glutamate receptor, ionotropic, AMPA 4. Glutamate receptors are the predominant excitatory neurotransmitter receptors in the mammalian brain and are activated in a variety of normal neurophysiologic processes. These receptors are heteromeric protein complexes composed of multiple subunits, arranged to form ligand-gated ion channels. The classification of glutamate receptors is based on their activation by different pharmacologic agonists. The subunit encoded by this gene belongs to a family of AMPA (alpha-amino-3-hydroxy-5-methyl-4-isoxazole propionate)-sensitive glutamate receptors, and is subject to RNA editing (AGA->GGA; R->G). Alternative splicing of this gene results in transcript variants encoding different isoforms, which may vary in their signal transduction properties. Some haplotypes of this gene show a positive association with schizophrenia. [provided by RefSeq, Jul 2008] (NCBI Entrez Gene Database, 2893)

Genes (2):
GRIA2 GRIA4
